Gene set: microtubule plus-end
Species: Homo sapiens
Database: Harmonizome dataset GO Cellular Component Annotations 2015
Description: The growing (plus) end of a microtubule. In vitro, microtubules polymerize more quickly at the plus end than at the minus end. In vivo, microtubule growth occurs only at the plus end, and the plus end switches between periods of growth and shortening, a behavior known as dynamic instability. (Gene Ontology, GO_0035371)
Link: http://amigo.geneontology.org/amigo/term/GO:0035371
Set type: cellular component

Genes (15):
APC, CKAP5, CLIP1, CLIP2, DST, KIF18B, KIF2C, KNSTRN, MAPRE1, MAPRE2, MAPRE3, MLPH, MYO5A, SLAIN2, SPAG5
